GO term: methylglutaconyl-CoA hydratase activity
Species: Danio rerio
Database: Gene Ontology annotations
Description: Catalysis of the reaction: (S)-3-hydroxy-3-methylglutaryl-CoA = trans-3-methylglutaconyl-CoA + H2O.
Identifier: GO:0004490
Parent terms: is a hydro-lyase activity
Aspect: molecular function
Evidence codes: IBA biological aspect of ancestor; IEA electronic annotation

Genes annotated directly (1):
- auh (AU RNA binding methylglutaconyl-CoA hydratase): enables, IEA; IBA
